# dental caries

Organism: Mus musculus
Source: Alliance of Genome Resources disease annotations
Evidence codes: IEA electronic annotation

A teeth hard tissue disease that is characterized by damage to a tooth that can happen when decay-causing bacteria in your mouth make acids that attack the tooth’s surface, or enamel.

Associated genes (3):
- Il1b (interleukin 1 beta): implicated via orthology, IEA based on IL1B (Hsa)
- Bcor (BCL6 interacting corepressor): implicated via orthology, IEA based on BCOR (Hsa)
- H2-Ab1 (histocompatibility 2, class II antigen A, beta 1): implicated via orthology, IEA based on HLA-DQB1 (Hsa)

Further genes annotated to more specific terms (4):
Fpr2, Camp, Fpr3, Alb

Identifier: DOID:216
Synonyms: carious dentin; Dental caries extending into pulp; Dental caries of smooth surface; Dental caries pit and fissure; Dental Decay; Dental White Spot
Parent terms: is a bacterial infectious disease; is a teeth hard tissue disease; is a Tooth Demineralization
Child terms with annotated genes: dentin caries (3); root caries (1)
